LAG1 (Saccharomyces cerevisiae): relations recorded in curated interaction databases

LAG1 interacts with NAB2 (BioGRID) [PMID 19840948]; SEC62 (IntAct/BioGRID) [PMID 18719252]; SSA2 (IntAct) [PMID 16429126]; WBP1 (IntAct/BioGRID) [PMID 16093310].